Organism: Rattus norvegicus
Source: Rat Genome Database disease ontology annotations
Evidence codes: ISO sequence orthology

Genes annotated directly (2):
- Efemp1 (EGF-like fibulin extracellular matrix protein 1): ISO from ClinVar PMID:25741868
- Prph2 (peripherin 2): ISO from ClinVar PMID:11139241

Disease: Radial Drusen, Autosomal Dominant
Identifier: DOID:9005916
Parent terms: is a retinal drusen; is a Hereditary Eye Diseases
